toll-like receptor 13 signaling pathway
Mus musculus, Gene Ontology annotations

The series of molecular signals initiated by a ligand binding to the endolysosomal toll-like receptor 13.

Identifier: GO:0034178
Synonyms: TLR13 signaling pathway; toll-like receptor 13 signalling pathway
Parent terms: is a endolysosomal toll-like receptor signaling pathway
Aspect: biological process
Evidence codes: IDA direct assay

Genes annotated directly (1):
- Tlr13 (toll-like receptor 13): involved in, IDA PMID:22821982; IDA PMID:22896636
